Organism: Homo sapiens
Source: miEAA, NPInter mature

microRNAs (29):
hsa-miR-106a-3p, hsa-miR-106b-3p, hsa-miR-128-3p, hsa-miR-1297, hsa-miR-130a-3p, hsa-miR-130b-3p, hsa-miR-17-3p, hsa-miR-20a-3p, hsa-miR-20b-3p, hsa-miR-216a-3p, hsa-miR-26a-2-3p, hsa-miR-26b-3p, hsa-miR-27a-3p, hsa-miR-27b-3p, hsa-miR-301a-3p, hsa-miR-301b-3p, hsa-miR-3129-5p, hsa-miR-324-3p, hsa-miR-342-3p, hsa-miR-3666, hsa-miR-3681-3p, hsa-miR-4295, hsa-miR-4465, hsa-miR-454-3p, hsa-miR-495-3p,
hsa-miR-519d-3p, hsa-miR-526b-3p, hsa-miR-5688, hsa-miR-93-3p

microRNA set: NABP1
